Organism: Rattus norvegicus
Source: miEAA, GO Annotations indirect mature

microRNAs (1):
rno-miR-208a-3p

microRNA set: endocardial cushion to mesenchymal transition (GO:0090500)
